IgM binding
Macaca mulatta, Gene Ontology annotations

Binding to an immunoglobulin of the IgM isotype.

Identifier: GO:0001791
Parent terms: is a immunoglobulin binding
Aspect: molecular function
Evidence codes: IEA electronic annotation

Genes annotated directly (1):
- C1QC (complement C1q C chain): enables, IEA
